# vesicle budding from membrane

Organism: Schizosaccharomyces pombe
Source: Gene Ontology annotations
Aspect: biological process
Evidence codes: IBA biological aspect of ancestor

The evagination of a membrane, resulting in formation of a vesicle.

Genes annotated directly: involved in, IBA (4):
vps20, vps32, vps60, yap18

Further genes annotated to more specific terms (10):
glo3, gpp74, sec13, sec16, sec2302, sec231, sec24, sec31, sfb3, SPOM_SPCC622.14

Identifier: GO:0006900
Synonyms: membrane evagination; vesicle biosynthesis; vesicle formation
Parent terms: is a vesicle organization; is a membrane organization; part of vesicle-mediated transport
Child terms with annotated genes: vesicle coat assembly (3); COPI-coated vesicle budding (2); Golgi vesicle budding (3); COPII-coated vesicle budding (7)
